# CASC21 (cancer susceptibility 21)

Organism: Homo sapiens
Source: LncTarD

Positively regulated targets (1):
- YAP1 (Yes1 associated transcriptional regulator): Colorectal cancer, ceRNA(miR-7-5p), cell proliferation(+);cell invasion(+);cell migration(+);apoptosis process(-);epithelial to mesenchymal transition(+);cell viability(+);; PMID 31731190
